ZNF655 (zinc finger protein 655)
Homo sapiens, ChEA3 tissue library, brain

Content: genes co-expressed with the factor in samples of this tissue

Co-expressed genes (300):
DST, MACF1, VPS13C, NF1, SNX13, TNIK, HECTD1, RALGAPA1, JMJD1C, BIRC6, SMG1, TTN, FRK, DNAJC10, OGT, FAM241A, TAOK1, NFAT5, ZMYM2, WDFY3, RPAP2, MIPOL1, PDE4DIP, SACS, ANKRD28,
ARHGAP21, FAM13B, UBE3A, KPNA5, MORC4, LRRC7, XAF1, USP32, UGGT2, BLOC1S6, ZNF638, FSIP2, TMEM106B, PPP1R12A, ADAM32, TIGD1, TBC1D8B, SYNE1, DPYD, TMEM45A, NEDD4, UNC80, DMD, CACNA2D1, RGPD6,
RASA1, MAGI2, CFAP54, CFLAR, HERC1, B4GALNT2, BTBD1, ATP9B, SLMAP, DOP1A, ZNF189, SULT1B1, ZNF441, USP34, ANKRD36BP2, NBEA, PTPN4, ARHGAP5, AL023806.1, KYNU, SFT2D2, UBR3, CDC42BPA, PCNX1, ARHGEF12,
DDX17, BLTP1, CYSLTR1, NAV3, AP000769.1, ASTN2, RANBP2, LRP1B, FUT9, ABCA5, DLG1, TMEM212, ORC4, ZSCAN30, SZT2, ZYG11B, CCDC39, GRIA2, ZDHHC17, USP33, INTU, LYST, STK38L, ATP10B, MON2,
SMG1P3, AKAP11, ZDBF2, ADGRL3, ODF2L, CHL1, ATXN1, LIFR, ANK2, SLC30A9, PCDH9, BDP1, ADGRB3, RYR2, CLASP2, SORBS1, SHISA9, SCN1A, DPY19L2P1, MYCBP2, CACNB4, HACE1, RP11-686D22.6, CLTC, SLC44A1,
SOD2, GOLGB1, NRXN1, MCF2L2, SHPRH, CLN5, ACOX1, NOPCHAP1, LMBRD2, SECISBP2L, KALRN, FRY, PCM1, TRIM23, CCDC144A, ITPRID2, SMG1P1, UNC79, WDPCP, DLG2, NCKAP1, VPS13D, CAMSAP2, TRAPPC3L, FBXO15,
KCNV1, APC, ITGAV, DGKI, STXBP5, SPRED1, RAPGEF2, CSRNP3, PCLO, RLIM, LSAMP, RC3H2, BRD10, KIAA1328, SMARCA2, IFNA1, ATM, DELEC1, SLC4A10, DZIP3, GRIK2, FNTA, CEP350, PJA2, FMNL2,
RELCH, SESN3, UBR4, MCFD2, BAZ2B, NXNL2, CSMD3, DOCK9, RB1CC1, HTN1, ERBIN, SEPTIN7, PRKCA, MAP2, ASB3, GXYLT1P3, FAM228B, HECTD4, ARFGEF2, FRYL, AJAP1, VPS13A, RGPD8, TBCK, MYO9A,
SPAG9, CFAP69, HERC4, MBD5, FAT3, KCNE4, CSMD1, PARP15, ROCK2, CPEB4, CCDC88A, TRIO, MYO5A, DMXL2, ARID4A, DOCK4, PIK3C3, FLRT2, NTRK3, EPS15, TPH2, KIF5B, ABCC9, ATP2B4, ZNF280D,
REV3L, CDKL5, SPTBN1, EVI5, STXBP5L, TOGARAM1, HIPK3, PPP1R9A, DNAH7, IFNA13, ZNF483, MFN1, ARL6IP1, EXOC6B, PANK3, ANKRD36C, KANSL1L, MAP3K5, CPEB2, GUCY1A2, KLHL24, PUS7L, POU5F2, SPTAN1, ARAP2,
LCLAT1, ZFYVE16, CHD9, UHMK1, DMTF1, ZNF780A, DUSP6, EXOC5, ACOT11, PTPRK, MDN1, AKT3, ANK3, RYR3, SERINC1, CEP170, DOCK7, KCNMA1, HYDIN2, SORL1, ATP2B1, ERVW-1, TTLL7, C4orf50, QKI,
REL, AHCTF1, PTK2, LONRF2, SLC38A6, CH17-472G23.4, CYB5R4, CDK17, HELZ, YTHDC2, PSD3, PPFIA2, GPRASP1, MAN2A1, MYO6, MED13L, TFPI, GOLGA8B, ANKIB1, PTPRG, ATP8A1, FAM184A, MATR3, ZNF471, RP11-407P18.1
